# actin nucleation

Organism: Arabidopsis thaliana
Source: Gene Ontology annotations
Aspect: biological process
Evidence codes: IBA biological aspect of ancestor; IDA direct assay; IEA electronic annotation; IMP mutant phenotype; TAS traceable author statement

The initial step in the formation of an actin filament, in which actin monomers combine to form a new filament. Nucleation is slow relative to the subsequent addition of more monomers to extend the filament.

Genes annotated directly (11):
- ABIL1 (ABI-1-like 1): acts upstream of or within, TAS PMID:15653407
- AFH1 (formin homology 1): acts upstream of or within, IDA PMID:22947203 | involved in, IEA
- ARPC4 (binding protein): acts upstream of or within, IMP PMID:19801398
- BRK1 (BRICK1): acts upstream of or within, TAS PMID:15653407
- FH19 (Actin-binding FH2 (formin homology 2) family protein): acts upstream of or within, IDA PMID:22947203 | involved in, IBA
- FH3 (formin 3): acts upstream of or within, IDA PMID:20023198 | involved in, IEA
- Fh5 (formin homology5): acts upstream of or within, IDA PMID:15765105 | involved in, IEA
- FH8 (formin 8): acts upstream of or within, IDA PMID:15923338 | involved in, IEA
- GRL (transcription activator): acts upstream of or within, TAS PMID:15296761
- PIR121 (transcription activator): acts upstream of or within, TAS PMID:15296761
- SCAR2 (SCAR homolog 2): acts upstream of or within, TAS PMID:15653407

Genes annotated directly: involved in, IEA (8):
- AT1G59910 (Actin-binding FH2 (formin homology 2) family protein)
- FH4 (formin homologue 4)
- AT3G07540 (Actin-binding FH2 (formin homology 2) family protein)
- AT3G25493 (formin-like protein)
- AT5G48360 (Actin-binding FH2 (formin homology 2) family protein)
- AT3G05470 (Actin-binding FH2 (formin homology 2) family protein)
- FH6 (formin homolog 6)
- AT2G43800 (Actin-binding FH2 (formin homology 2) family protein)

Genes annotated directly: involved in, IBA (9):
AT2G25050 AT3G32400 AT5G07650 AT5G07740 AT5G07760 AT5G07770 AT5G58160 FH15B FH21B

Shown not to apply (1):
- VLN1 (villin-like 1): involved in, IDA PMID:15659626

Further genes annotated to more specific terms (9):
ARP2, DIS2, ARPC3, AT5G65274, ARPC1B, CRK, ARPC1A, DIS1, arpc2b

Identifier: GO:0045010
Synonyms: actin filament nucleation
Parent terms: is a actin filament organization
Child terms with annotated genes: Arp2/3 complex-mediated actin nucleation (10)
